NEUROD2 (neuronal differentiation 2)
Homo sapiens, DoRothEA, low-confidence levels D and E

Confidence scale: A (highest, curated) to E (lowest, predicted from motifs or co-expression)

Confidence E, positive mode of regulation (797):
PRKCD, RFX7, PRSS50, PDE4C, BEND7, SLC4A8, TH, CTNNA2, TRPM1, ABCA1, SIAH3, CRABP1, ZIC2, CACNG3, RGS20, OR7C1, IL18R1, LURAP1L, FGD1, CNBD2, STX6, CDKL3, NLRP4, NECAB2, ACAD11,
SLC6A1, WNT4, OR5AC2, IDO1, ZNF514, NEUROD1, NCOA4, C1QC, PRP4K, PMPCB, CDKN2A, HLA-DPA1, SNAPC2, MATCAP1, DOC2B, CDK5R2, SLC13A3, RTP2, ITGAE, GSDMB, SIGIRR, TNR, SSUH2, EIF4G3, FLYWCH1,
C22orf39, BFAR, FUT9, SERPINB7, STX3, MEGF8, NDUFS1, SAMD13, VSNL1, KRTAP16-1, USP44, GNG2, MRLN, FAAP100, CACNA1B, FMN1, HRH3, PPP1R3G, FREM1, MFAP4, TPCN1, CC2D1B, PFKFB3, TLK1, DDX4,
SNCB, NFATC2IP, PRSS45P, NPIPB5, CERKL, IDI1, C3orf62, FPGT, ZNF668, TEX38, ARID1A, TP53I11, MRPL19, SORBS1, CTDSPL, MOBP, LGALS9, GABRG2, NREP, KLC3, TOMM70, RTN1, MAST1, NFRKB, SCN11A,
ATP9A, RAPGEF4, PAFAH1B1, OTOP1, PATJ, CXorf51B, ZFP57, PIEZO2, ABCA5, BRWD1, HGFAC, OLIG1, SYCP2, FOXRED2, MBNL1, SH3BP1, PSMB8, URGCP, PNPLA5, KIAA1328, FIZ1, ELAVL3, RBL1, PACSIN1, ADGB,
NRK, ANG, IHO1, DPP6, SEC31A, TRIM25, FABP7, CLDN20, SLC25A20, INA, GRM4, VSTM2B, HPS4, CNNM1, ST8SIA3, TRIM16, GLDC, CLEC17A, CCM2, ADAM32, CHST12, SIGLEC7, THRAP3, ZYG11B, TUBB4A,
FGF23, OMP, FRMPD2, PRSS55, TMEM151B, PPP2R2C, CPLX2, THPO, ELMOD3, DYM, C1orf52, RRP12, PLCL2, RRAGA, TKT, SCAPER, STRN3, RRN3, EMILIN1, NDST1, HIGD1B, MIEF1, TMEM266, IQCN, BCAN,
CLCA1, ACTL6B, CCNT1, DAB1, CALCB, ERGIC1, COL6A5, PTPRJ, MUSTN1, HELZ, INS-IGF2, SLC26A7, STAMBPL1, TXNL1, MRAP, WFDC10B, TNFRSF14, PCSK2, ZC3H7A, ASXL1, ITIH4, C1orf115, APRG1, GNG12, TPD52,
GLG1, CCDC106, SNAP25, OR2C1, TRIM4, IRX5, PCLO, BCL2L13, MTFP1, RNF123, THRSP, PRRT3, PIDD1, TGFB1I1, GRAMD2A, SLC1A6, ZMIZ2, RXRG, MAP2, LDLRAD4, PSMB5, DGKB, RMDN2, TMEM91, TMEM45A,
CDYL, ZNF428, RNF112, HIRA, DLEC1, JAKMIP3, POLD1, KRT28, GRIP1, FHL2, PRLR, GGT1, DCDC2B, TRIM16L, LEMD2, ZCCHC12, SPATA7, CLVS2, IFNA5, SCN2A, SLC45A4, MPRIP, OLFM3, MSL3, GAD1,
PAPSS2, VWCE, C8A, FHL5, GATM, CYP51A1, MCTS1, NYX, USP32, FRMD4B, CLSTN3, ZFYVE19, AGO1, HTATIP2, TMEM215, TSHZ2, PDE3A, KCNJ4, CDC25B, KRTAP22-2, ATXN7L3, C5orf47, NEDD4L, OR52W1, ORC3,
C7orf33, GRB14, AASDHPPT, OR5V1, CUL1, TMED10, LMAN2L, DDI2, RAB3IL1, UNC13A, BCAS3, TLE5, NCAN, MAFF, ROBO2, NKAIN4, SBNO2, OR5J2, PPFIA1, MAVS, KDM7A, TCF25, CACNG7, PRSS57, MYO18B,
BABAM2, PLEC, TDRD3, SHMT1, PDE8A, WFIKKN2, CENPH, PCBP4, RABGGTB, AXIN2, TAP1, TRIM10, TFEB, TTYH2, TAL1, VGF, PALMD, TAC4, CNN3, CDH12, SPATA2L, HIF1AN, IL17F, VPS35, CORO6,
ADGRV1, IPO4, CCDC150, AKR1C3, OR52H1, PLA1A, MYO1G, SIX5, UGT2B15, MTDH, WDR59, INPP5J, CLEC4G, SP7, FBXL7, CARD14, NFATC4, PRR23D1, SLC6A13, CRACD, HOXA9, SYNE4, PDE11A, SLC12A5, HGD,
CAMKV, CCDC187, PRL, TFAP2C, KLHL42, NEFL, EFCAB6, EIF4E3, CCL25, CSPP1, OGT, MAPK8IP2, CACNG5, TOP2B, RHBDF2, IGSF21, SLAIN1, ZBTB48, ZNF683, MRPL54, DAD1, APOL5, SLC3A2, FOXN3, SLC20A2,
DOCK8, CCL11, ARHGAP42, ABR, ARHGEF18, FAM227B, HAS1, KRTAP4-11, DEFB107B, OGDHL, GASK1B, LYZL1, IFRD2, PTPN20, AP3D1, TAGLN3, LTB4R2, ZNF280C, C1QTNF8, CD6, PNPLA2, ZFP36L1, SIPA1, TMOD3, CDC42BPG,
ZFHX2, TMTC1, SIGLECL1, RNF166, LITAF, FEZF2, IL33R, CTNNBL1, STMN1, APTX, C12orf56, PLEKHB2, MBNL2, PARP14, PSD, UBA5, HOXA11, SMIM19, TRIM65, NHLRC4, FTCD, WRAP53, SARM1, L3MBTL1, GFOD1,
SLC24A5, UGT2B17, MBL2, TIMELESS, EOGT, TNN, TBX4, AACS, NBR1, SPSB4, RTL4, PLEKHA7, DNAAF5, ELMO3, IFNA14, GRAP2, MED18, ITIH2, NRSN1, LAIR1, DNAH1, GPR19, TCF12, FAM193B, DHX37,
CEP250, TRIM2, TRIM34, CHGB, SUN3, ST8SIA5, NRXN3, TMEM106B, ERCC2, RGS21, CLUH, STAM, BMX, ELF4, SH3KBP1, RIN1, ZNF750, TMEM89, LGI3, GPR158, ACACA, LGALS9B, ZNF140, SLC35A1, MSL1,
HS3ST6, MROH9, ADGRB3, UNC13C, PACRG, CDH23, GALNT8, GNA12, TNNC1, C8orf48, PTPRK, ZNF37A, CYP27B1, ZIC1, CDC20B, ZBTB18, MTHFSD, MANEA, CPT1B, PHEX, ZNF423, KIF5A, ZNF547, SLC8A2, ZNF225,
C22orf46P, OR7A10, FZD4, C18orf63, RAB41, TRAPPC6B, TRPM4, HLA-DMB, CTPS1, PAQR7, PLCB2, OVOL3, BTNL8, BLOC1S2, TRIM47, TRAPPC12, FREY1, ZNF710, GLOD5, PSAP, LRRC17, CNTROB, TTBK1, TUBGCP5, PSTPIP1,
DLL3, FERD3L, PLS3, ENOSF1, RBFOX2, NISCH, GAS2L1, PACS1, CACNG6, TOX2, CCKBR, CPLX4, USP19, SERPINA1, CDH2, PSME4, USP45, LPCAT3, STAR, NHSL3, NBAS, ACSF2, RNASE4, HPCA, MST1,
ARHGEF2, PLEK, TMEM260, MRPL34, KLHL2, ANKAR, MAD2L1BP, UGT1A5, OR6C75, TIAL1, IL18RAP, DPYSL5, CDIPT, CCDC91, ATP1A3, FHOD1, MMP11, CHRNB4, CFAP70, IL16, ARPC1B, FAM135B, TGM6, GABRA1, LRRC37A2,
LRP3, C10orf105, NGB, OTC, AMER1, CHLSN, CUBN, DACH2, SUGP1, POU5F1, RAB37, PLTP, ANKRD55, TRIM5, RALGPS1, FAM131C, PML, DEFB4A, POLN, SHC4, CSRNP3, CAMTA1, ZNF827, MIR9-1HG, MBD1,
ACADVL, CLK1, GRIP2, ZNF260, DIRAS2, RORA, PICALM, GRB7, ERBB3, APBB1, ELF2, RASGRF1, LGALS9C, OR56A5, CD3G, ZBTB20, SOWAHA, KATNBL1, DPP8, FBXL15, GPHA2, ATP1A1, SEC14L1, KCNJ6, ATP13A2,
SPIRE2, PPFIA3, KCNC1, SVEP1, THTPA, SAMSN1, DTHD1, HNF4G, KRT33B, DMD, SEPTIN14, GRIN1, CDSN, ATP6V1B2, APOC1, PHF14, PLEKHO1, MGST1, SDK1, ELMO2, PODNL1, RAD54L2, INS, C19orf38, JPH4,
PRKCG, TRPM6, NPIPB3, PPARGC1B, GRM7, SHANK1, CAT, GSTT2B, ZNF646, PTAFR, TRPC5, GNRHR, LMTK1, CCDC177, KRT86, CXCL11, ADAMTSL5, CA10, SEZ6, WDR6, TTLL3, SPNS2, TRPC3, MFN1, SLC36A1,
DEFB4B, PDP2, INSL3, PLEKHH1, MED15, UPF2, CALN1, KIF1A, MATN1, CACNA1E, GFAP, MARCHF11, CYP4F3, FBXO4, NUP50, CRHR1, BAHD1, LTBP2, MELK, RBBP8, SNTG1, TMOD1, RBM10, FAM110D, ELAVL4,
PDCD5, LHX1, SMIM35, FAM163B, MTOR, SLC24A2, COL9A1, CD1D, GNG3, ACSM1, WDR37, FAM151A, IFNAR2, PCDHGC3, LRRC37A, OR10H4, LNP1, CTU2, GPT2, CLEC4F, PIGQ, NELFA, CD84, ST6GALNAC1, OSBPL2,
STAT5A, GAPDH, PSMD10, TBX15, SPATA20, AFG3L2, CDC42BPA, SPMIP6, GPHB5, SLC38A9, AP4S1, ABCB9, EIF4ENIF1, KLF17, ACP5, ASB6, TTC21B, RNF38, USE1, PLA2G2F, DHCR24, APBA2, CSF3R, CPZ, MCMDC2,
EMID1, PORCN, GZMK, CSGALNACT2, C19orf47, TBC1D2B, DICER1, INMT, ANKS3, MANSC1, KCNQ2, TMEM208, ZNG1F, PIGO, SPRYD4, ATXN3L, KCNJ9, TPBG, IFI6, CFAP69, SYNPR, MDGA2, ALAS2, FAM20A, CXorf65,
ZC3H14, PTTG1IP, GJB6, ZNF227, TSBP1, BAZ2A, COG1, FPGT-TNNI3K, SRRM4, APBA3, LIMCH1, ABI1, ZNF337, C20orf204, CAP2, IPO13, NINL, NPTX1, ST7, KHDC1, SLC16A2, NME8
